Organism: Homo sapiens
Source: Harmonizome dataset DGIdb Drug Targets 2026
Set type: drug
Association: protein-drug associations by data aggregation and curation
Measurement: association by data aggregation

Genes (18):
- PIK3C3 (phosphatidylinositol 3-kinase catalytic subunit type 3)
- PRKDC (protein kinase, DNA-activated, catalytic subunit)
- PIK3C2G (phosphatidylinositol-4-phosphate 3-kinase catalytic subunit type 2 gamma)
- PIK3C2B (phosphatidylinositol-4-phosphate 3-kinase catalytic subunit type 2 beta)
- PIK3C2A (phosphatidylinositol-4-phosphate 3-kinase catalytic subunit type 2 alpha)
- PIK3R6 (phosphoinositide-3-kinase regulatory subunit 6)
- PIK3R4 (phosphoinositide-3-kinase regulatory subunit 4)
- PIK3R5 (phosphoinositide-3-kinase regulatory subunit 5)
- PIK3R3 (phosphoinositide-3-kinase regulatory subunit 3)
- PIK3R2 (phosphoinositide-3-kinase regulatory subunit 2)
- PIK3R1 (phosphoinositide-3-kinase regulatory subunit 1)
- HRAS (HRas proto-oncogene, GTPase)
- PTEN (phosphatase and tensin homolog)
- MTOR (mechanistic target of rapamycin kinase)
- PIK3CD (phosphatidylinositol-4,5-bisphosphate 3-kinase catalytic subunit delta)
- PIK3CG (phosphatidylinositol-4,5-bisphosphate 3-kinase catalytic subunit gamma)
- PIK3CB (phosphatidylinositol-4,5-bisphosphate 3-kinase catalytic subunit beta)
- PIK3CA (phosphatidylinositol-4,5-bisphosphate 3-kinase catalytic subunit alpha)

Gene list: SF1126
Link: https://dgidb.org/results?searchType=drug&searchTerms=SF1126
